Organism: Mus musculus (genes given as human orthologs)
Source: Harmonizome dataset ENCODE Transcription Factor Binding Site Profiles (part 1 of 3)
Set type: transcription factor binding site profile
Association: gene-transcription factor binding site profile associations by binding of transcription factor near transcription start site of gene in cell line
Measurement: transcription factor DNA-binding by ChIP-seq

Genes (6585):
TEX9, AP5S1, PLEKHG5, LRCH4, SCN3A, TRIP10, NCKAP1, CRAMP1, TRIM41, RWDD2B, SEC23A, LDHA, PIGC, NLRX1, TEF, TSLIG1, DCAF4, ZEB2, NACC1, ADAM17, POP7, MLLT6, CERS2, CPSF1, MTMR9,
TRAPPC5, NR1D2, ZIC5, EMC10, TRAPPC10, PHKG1, MX2, MSL3, MARCHF5, F12, INSL3, POLRMT, MGLL, ZFX, ATRNL1, TESK1, SERF2, SIGLEC5, CEP19, IL18R1, GALNT14, SNORD19, WDR4, RELL1, DVL3,
ASAP3, ANKHD1, EHBP1L1, THUMPD2, WNT9A, SIRPA, GPAA1, ZFAT, KDELR2, FOXJ1, ADPRM, TSPAN9, KIFBP, C10orf62, TMEM177, SLC16A3, ATP5MG, VTA1, ITGA8, FZD5, SERTAD3, NDUFS2, BMP1, DHRS9, BACE2,
EPOR, ZFHX3, RAB40B, LY75, APC2, RTCA, IQSEC1, RFFL, SNHG9, TPD52L2, ACKR3, HSPD1, QRFPR, SLC12A3, MED15, MLST8, IER5L, LRRC8B, GDPD5, NSMCE4A, PPTC7, RIN1, ZFP14, PHYKPL, SCARB2,
INSYN1, NFASC, TAF5, FGF5, SRP19, FXN, EIPR1, WFS1, C15orf61, TMBIM1, EXO5, COXFA4, MORF4L1, GAS7, PDGFD, MAP3K11, ACIN1, CCL20, HAPLN3, HNRNPM, GSTP1, ESRRA, CCL1, UBALD2, GSS,
MROH1, BATF3, MOAP1, SON, RPS5, AMPH, CCM2, TAAR8, BEND6, POLR3G, CNOT8, MARS1, PHACTR3, NR1H2, TSPAN5, SMC5, TPBGL, PRMT2, OMA1, C2CD3, SLC4A9, NR2C1, KSR1, TRIM25, DIAPH1,
OTUD1, CYP20A1, FAM53A, PGAP2, LRRC1, MYPOP, RPS13, JUN, GNL3, STX1A, SPATS1, FITM2, TXN2, MAPK14, EMG1, PIP5K1C, UBE4A, LRRN3, ATOSA, THBD, SNORD68, FUCA1, POM121, PDLIM3, MBNL3,
MBD3, TSEN2, ADGRB2, PPP1R3B, KLF6, C1R, LMNB2, MAPK11, SLC25A1, RRAGB, RHEBL1, COBLL1, YIF1A, PTK2B, ELMOD3, PCDHA1, MAP3K3, RBPMS, HOMEZ, TRIP6, ISCU, HES1, FAM228B, PHB1, LRIG2,
NQO2, SUOX, HIPK2, USP51, TTLL4, UBR7, GNAI3, INTS6L, ARF3, MIR194-2, PIM3, ROR2, SLC25A42, KLHL15, PLXNC1, CLIC5, ADPRS, B4GALNT1, GIGYF1, MIR759, ATG9B, HBQ1, SLC37A2, ZNF280B, RAP2C,
SYPL1, HOMER1, BANP, TAGLN2, SNORD123, DCAF11, NNMT, RACGAP1, SLC25A10, BMP8A, KRTAP12-2, NIF3L1, NAGPA, CD164, HSPA12A, FAM76B, KCTD19, HAT1, HSPB6, MYZAP, GOLT1A, CASK, ATP11B, METTL25, LETMD1,
URI1, TPGS1, PTPN2, MIEF1, SEMA7A, PTMA, RHOB, CXorf38, TRIM6-TRIM34, CC2D1B, LY6G5B, EIF3L, OR11H4, OSTM1, CIDEB, SDHAF2, RDH5, PIPOX, GFER, SELL, SLC33A2, TFDP1, ANKRD40, CD200, CSPP1,
TNNI2, PATZ1, NDUFV1, C1orf35, CTU2, GATA3, VPS26C, HBEGF, PRPF40A, FBXO43, TTC39A, EEIG1, ANGPT1, CALR, SMIM5, TICAM2, BSCL2, GTF2H1, PARD3B, PAF1, TMEM14A, TOX4, NES, TCF7L1, FHIP2B,
HMGXB4, ZBTB41, ATP8B2, MOB1A, ABCD4, FNDC10, KRT25, ATP6V1G2, TNFRSF14, SMG6, WDR25, LIMK2, RENBP, LIMD2, FLT3LG, NFKBIL1, P2RY2, DEK, NEU1, PCNX1, CHMP3, ALDH2, ST8SIA5, RIPOR2, S100A11,
CHST15, TRIB3, FANCA, PLXNB2, CAMKK1, MPG, FA2H, ABCA3, YPEL2, MCM3AP, TMEM232, MCM5, H2BC13, MRPS12, PCGF1, CENPA, PXYLP1, EOGT, SLC4A2, MC5R, WARS2, SLC43A2, SNRNP48, UBOX5, SLC25A51,
ETF1, ZNF398, UPK3BL1, GCLM, RDX, ZSWIM2, TMEM60, C9orf85, IRF8, KIF26A, CGNL1, RAD54B, SLC52A2, HDAC1, RGMA, SMAP2, TRIP13, CCN1, PBX3, SNORD72, HSBP1, PTP4A3, ZC2HC1A, TTYH3, PDCD4,
CEP131, TBC1D9, TONSL, GPR55, LOC152586, DAZL, APPL2, DBNDD1, TMPRSS6, CREB3, CSRP1, ABHD17C, C16orf46, VPS18, MRPL52, LHFPL7, CHKA, CCND1, LIX1, FKBP8, CD300LG, TBC1D17, NCAPD3, MASP2, COL14A1,
UBALD1, PIN1, FAM167B, KMT2A, RNF114, FGD2, BRK1, BTBD9, OR2H2, ENTPD5, RFC2, NRARP, CLTA, FGFBP3, UQCC4, CLIP1, PHB2, LY9, COA8, OPRM1, PRPF4, N4BP3, LMAN2L, TMEM98, IGBP1,
RBM46, EPHB3, GPR180, H6PD, FBXO47, ARID3A, PREP, B4GALT6, CFTR, RREB1, NDUFA13, ATG5, PKD1L3, COL5A2, SNORD17, CCDC83, MORN2, HIF3A, SDF4, RABGGTB, ZBTB45, TBATA, EPHB1, CHD1, STK33,
HIGD1A, WDFY2, NOBOX, GFM2, C17orf75, AADAT, CHST11, THBS3, TMEM102, PHLPP2, SF3B4, EIF4E2, ATAD2B, ARFGEF2, GUCA1B, FBXO10, CHRNA10, GPAT2, P4HTM, MYBL1, FUT7, B3GLCT, FBXW2, EEF2K, PCSK7,
L3MBTL3, ALAD, DNAJB2, GORASP2, TRIM26, NAB2, MIPOL1, NOXA1, LRMDA, S100A13, RAE1, NIPBL, DNM1L, SHLD1, MYH9, BRD9, UBE2T, HS3ST5, TAF11, ANKRD17, LPCAT4, METTL4, WDR38, PNPLA5, PCDHB13,
NAGK, MORC1, ANKRD63, FAM219A, NDC80, ARSG, RIN3, PHF7, NTAQ1, BABAM2, SHQ1, CEP55, CYP2W1, MYO7A, OSGEPL1, SNORD34, LSM11, RAB8A, PBRM1, COX17, KLHL17, KCNG1, FLCN, RARRES1, MTHFD2L,
PRPF18, TAF3, VAV2, EWSR1, TMEM179B, KCTD16, ZNF423, NFS1, TLCD3A, ARHGAP8, ALDH5A1, DDT, SSRP1, KDM1A, ANKRD52, SAT1, ARHGDIA, ASCL5, SMYD2, ATP2B2, PPP1R3E, SUPT16H, ASCL4, RPLP0, SNORD2,
UBTF, SAMD4A, AJM1, CTNNAL1, TCOF1, BICDL1, FNDC1, PFN2, TOMM22, MTREX, MIA2, WNT7B, TC2N, TRAF3IP3, TAMALIN, TMEM101, DDX20, ABHD17A, TMEM70, COX7A2L, GPN1, AZIN1, NOG, COX15, EIF3G,
STAG1, PARP6, FOXO1, CLDN9, RB1CC1, KLK10, VPS29, KDM1B, SLC39A4, PAXBP1, ANGPTL6, TUBA1C, CAMTA2, LSM7, DENND3, WASF1, TRIM24, SMAD7, MTMR4, CCDC187, NEDD4L, BLK, SNORA61, P4HA1, SEMA6B,
PPP4R2, CDSN, BOLA2, JMJD6, FAM171A2, SERPINA1, IL38, RPS6KB1, HYLS1, OXA1L, IFIH1, TXNDC9, CALY, NUP210L, PIK3C2B, NOB1, RO60, EEF2KMT, NOL9, AAMDC, CPED1, WTAP, CSNK2A2, F3, SEC16B,
OVCA2, QSER1, NUDT5, SPRING1, LYZL6, SEC24C, TROAP, GHR, CRELD2, PLCG1, RETREG1, SPHKAP, WDR82, MIR760, ATP13A2, SPAG5, UBE3C, PARK7, H2BC26, LYST, SMARCC2, TRIM8, AP2M1, FBXO16, NUP133,
SLC25A35, COL1A1, NR6A1, INSC, PPP1R7, ASPNAT, POLR1A, ST7L, FAAH, BAMBI, FAM181A, PTTG1, VPS26B, SH3GL1, TMED3, ASB6, EXOSC5, NTNG2, TUBGCP6, NHP2, ESYT1, IL17RA, PSMB5, ZFP64, MFHAS1,
KIF11, LYSMD1, PTGR3, TMEM186, VAPA, RABAC1, PTAR1, ARPC3, PCBD2, TAP2, PFAS, HES5, NRBF2, ACYP2, LRRC15, DCBLD1, BNIP2, VPS36, RASAL3, BCAS1, POLR1F, LY6D, LMF2, FAM117B, TRIR,
RWDD3, FBL, MVD, MMACHC, CTHRC1, ERI1, TARBP2, ITGBL1, GRM8, NRP1, POLR3C, RNASE2, VCP, BORCS8, MYADML2, MRPL53, EIF2AK1, MATN2, SLK, SSH2, PPM1N, RITA1, TSSK6, LIME1, MAGEA4,
HABP4, USP50, PPFIA3, PPIB, HOXC10, GLRX5, EIF2S3, SLC30A3, SNORD33, PPL, SYNPO2, SHANK1, SRD5A1, AHNAK, TMEM185A, CD86, GALNT7, CCNC, MMD, CYP27A1, NUDT17, PCDHB19P, APC, FBXL18, ICMT,
SNORA24, SCG2, RPS4Y2, AFAP1, USP28, MEX3B, MRPS14, MIR148B, NAT8, FAM13B, PCDHGB1, PKD1L2, PPP1R14B, NCAPG2, PGRMC2, MEGF10, ADAR, CAMTA1, C1orf174, KPRP, OPTN, IST1, ZNF175, PCDHGA6, DAPK2,
SNORD1C, ZDHHC3, EXD2, XRCC5, NARF, FLYWCH2, ARV1, SRSF7, B3GNT3, MRPS21, FBXL9P, TUBD1, TSLP, MRPL33, TECR, SEMA6A, DHX9, FAM222B, TPT1, CALCA, MXD1, LRRC36, REXO1, SSNA1, ENDOV,
RPP21, CIB2, ACTG1, ACE, EP400, HOXD12, RPS6KA3, CALHM5, CYRIB, MSL3B, GRINA, NBN, MAST1, NHEJ1, ISCA1, PRSS50, DGKA, BPIFB1, CCL25, NCALD, PTP4A1, ADAMTS16, C2orf72, ACAP3, FAM120AOS,
LTBP2, EPS15L1, RBBP6, MRPS26, DNAJC18, MTTP, CDC42EP2, MCM7, OR51M1, HSD3B2, TBC1D4, TMEM163, REPS1, DEF6, GALNT2, PIGL, GCLC, POMT1, H4C3, TRPC4, CDK9, GIMAP8, P2RX4, ECHDC3, RPS26,
NKD1, SRD5A3, HLA-E, ASPSCR1, AGXT, CSGALNACT1, SCT, LRRC4C, PIGQ, AP1AR, HNRNPL, NDUFS8, PPFIBP2, NFKBIE, FBXO30, PRKAA1, MSRB1, BOLA3, GLRX3, SIGLEC15, RPP25L, UQCRC1, TXNDC15, XDH, ILF3,
FBXO36, URGCP, TNRC6B, NABP2, SLC17A8, ALG6, DCTN3, DGKZ, AHCYL2, DALRD3, SYS1, PSPH, MALSU1, LRRC59, RHOC, PRSS56, RPS27A, PLAAT3, RAB24, RDH13, UCP2, DUSP5, COA5, PSMB8, UBA2,
CSRNP2, BCL2, FIMP1, HTRA2, MYORG, MDN1, WDR91, HS1BP3, FJX1, KDM3B, TNFAIP3, NEK3, NPEPL1, LPAR1, S100A6, HOXA3, PDLIM5, MED20, CCNG2, RPL27, TASP1, PLXNB3, NEIL2, TCEANC2, ZKSCAN8,
RNF138, TEAD4, LYSET, SCO2, TYW1, SPAG7, MARCKS, DPP8, RANBP9, TLE3, SETD3, RPS11, SPART, NONO, FANCG, MIR152, IQCB1, TOB2, RNF151, SLC35F3, ZHX2, GABARAPL2, UVSSA, RNASE9, REEP2,
CRH, PRPH2, PITHD1, SLC6A4, BBC3, SENP3, MMAB, ST6GALNAC4, VTI1B, C12orf57, GEMIN5, SLC13A2, DRC4, ARHGEF38, RBP7, G3BP1, MIGA1, LRRC28, TTC13, DNASE2, ATMIN, GSG1L, ADAM9, DCTN2, SCCPDH,
LSM10, TRAF7, DMRTC1B, CACNA1S, DMAP1, MYNN, GCNT3, ZBTB14, PCDHB12, WNT11, ZNF266, ARMC5, SNRPG, RBCK1, TRMO, KLF13, DDAH2, DGKH, SAMD10, SH3BGRL, MTCL2, PPM1D, RFX7, KLF1, RBM19,
MIR1306, LOC100505478, ADAM12, NSFL1C, RPS28, MLXIPL, RHPN2, IFT140, ISOC1, TSPYL3, REV3L, YAE1, VPS11, RPL24, NPNT, ADAMTSL2, FAM171B, BICDL2, RGCC, BID, HMGN5, ARL3, DUSP7, CCT6B, PRSS27,
ASB4, CSRP3, NIPAL1, RBM45, MST1R, ZNF512B, SF3B1, PSMB4, C19orf53, NCK1, ASAP2, XIST, HMG20A, DHX15, SCN2A, HOXC5, GSTO2, RRAS, ALDOA, CSNK1G2, SIAH2, UBN1, CHEK2, PDE1C, NDUFA7,
SLC50A1, RASSF3, EEF1E1, H2BC11, EBF1, ALKBH2, FOXD2, CTH, TOP3A, NPTN, TIMM44, ABLIM3, GGCT, CCDC186, GNE, LRRC8A, KRTCAP2, PTCHD3, HAUS7, SETD2, CDC40, ADCK2, CD72, C1S, DDX23,
HSD3B7, APOA1, AVPR1B, CDYL2, PNPLA2, GSE1, TOR1AIP1, MIR718, GBP3, ZBTB16, TBC1D9B, SAYSD1, MIR449B, CNST, SPRTN, MIR148A, METTL21A, P4HA3, LRRC8C, TADA2A, CMTM4, TDRD9, ALOXE3, SLC22A15, PGGHG,
HMMR, FBXO32, MARK4, DOCK10, CCDC182, CPSF6, MDM2, ZNF394, H3-5, SORL1, SNORD45C, TAB1, VIM, DDX28, NECAB2, EDF1, HAUS4, PAGR1, ALDH9A1, UBA5, MCU, ATXN7L1, NPW, PRR23A, RAC3,
H3C3, GOT1L1, CCDC17, MGAT4B, MTRES1, SPICE1, CCDC126, DRC8, DOP1A, EML5, ATP6V0E2, CLIC1, SAP130, NIN, MSTO1, PMVK, METTL22, TP53BP2, B3GNT2, DNAJC22, CNTNAP1, FRK, MIR103A1, MPEG1, CAPN10,
UBXN6, MIR139, ARNT, RPL36A, TARDBP, MTHFD2, QDPR, SNAPIN, RNF139, STAT5A, ATP2A3, FOSL2, MUS81, GPR150, METRN, SLC20A1, SH3GL3, PCDHGA2, EFNB1, MARCHF7, CD44, TIPE2, CLEC4G, NRM, MBD1,
TESMIN, STAMBPL1, BRD2, S100A7A, BTBD7, TXNRD2, TAS1R1, ZC3H12C, VDAC2, CARS1, DCTPP1, SEMA3G, PWWP3B, CHMP2B, SLC35D1, CLIC4, TNFAIP1, PCDHGB3, CNEP1R1, LRRC8D, SLC4A11, CDC42BPG, FHOD3, C5AR1, KIAA0232,
WNK1, XBP1, RGS10, COL16A1, FAM161A, PCDHA6, KBTBD3, IARS2, TATDN1, ALKBH7, DZANK1, TMEM67, CBX4, ALDH3B1, IBA57, XTBD1, CDC73, RHOQ, DDX59, NSA2, LRRC47, IRF4, TTC23, IFITM3, SETDB2,
SLC30A2, HNRNPH3, ANXA5, LGI1, CXCL16, ZMYND11, STOX1, SMG9, CDK6, ANXA11, MRGPRE, BAZ1B, SHISA2, UBQLN4, CENPP, ADK, ZBTB1, NDUFA6, MON1A, HDDC3, EGR3, ARID5B, ANKRD7, P3H3, PHF19,
PAX2, RAPGEF3, MED14, DMKN, DUOXA1, NOL11, CPEB3, BSND, MIR103A2, STC2, IRGC, BTG1, VHL, MICAL3, VWA8, PRDX1, ATP5ME, CARMIL1, NXPE4, APOLD1, SBDS, C6orf15, TRAM2, ZFTA, SLC46A3,
DKK1, SLC15A1, KHSRP, RGL2, RAD54L2, NDUFAF2, BCL11A, SLC4A3, UPK2, RRS1, GNG8, CRTC1, FAM53B, C8G, MLLT3, RNF39, VKORC1, KHDRBS2, GTPBP2, LIAT1, LIPA, PLD2, TANGO2, BRPF3, CRB2,
SLC30A1, TTC7B, NXPH4, TMCC2, EFNA4, CBX2, SH3KBP1, GGA1, WDR26, CDC6, SMC4, ABCC1, HOGA1, CPSF3, TMEM191C, C5orf24, GRM4, RELT, CCIN, ITGAV, C2CD4B, LRCOL1, UQCC1, TERF2IP, DCBLD2,
MYCBP2, NEMP2, STXBP1, NHERF2, DDX19A, RAPH1, MYO9B, MOB3B, HEG1, SARS2, OSBP2, MAP4, GOT2, GPR157, IFNG, GMEB1, SNAI1, NAT9, C5orf15, ANAPC2, NIPSNAP2, TNFRSF13C, TNFRSF21, SYT12, YWHAG,
FAM20B, VAMP4, YBX2, SLC13A5, CCNY, DNAJB12, TMEM50A, ZNF676, CCR4, FBXL6, FLII, TSPOAP1, SLC30A5, MICAL2, RNF144A, RABIF, RPP14, SNAP23, POLE, OSGIN1, DOCK4, RALGAPB, UBA1, PEX26, KIFAP3,
BSX, CCDC162P, E2F4, TMEM97, SAP25, BAK1, PCDHA9, MIEN1, TLR1, CDC37L1, HMGXB3, COL6A2, SIMC1, GNAZ, FAM124B, SMIM8, CORO2A, BCCIP, RPL6, PDZD8, CLIC6, BUD13, BCAP31, CHKB, DNAJB14,
CD300LD, FFAR1, NEUROG2, RBM17, DOK4, RAI1, AGPAT3, AMN1, ASIC5, ETS2, VRK2, L2HGDH, OR51B4, SP4, AKIRIN1, HECTD3, CPSF7, ALDOC, PIM2, DKK4, POLR3GL, MACF1, CDCA7L, NDUFA3, RUMY1,
GPATCH3, TANGO6, RAB5A, BCLAF3, PDGFA, ORAI3, ETV3, INSRR, MTRF1L, FYN, SCLT1, TBC1D21, NWD2, ARID5A, C1QBP, TRIP12, INTS4, TMEM170A, C3orf80, NAA60, PPIH, NIT2, PYCR3, RASGRP2, SNORD93,
FXR2, NDE1, HMGB3, ALG10B, RFC1, PCIF1, SESN1, NECAP1, SETMAR, ZZZ3, GPRASP3, SETBP1, INKA1, ARCN1, RMND5A, DEXI, ACADM, HLA-DMA, PEX12, TPCN2, MEX3A, SCAP, PRKCB, NSD1, POC1A,
SFRP4, APEX2, NEK6, ADGRB1, NNAT, UQCR10, ARF5, DSCC1, MIR187, CLCN6, FNDC9, HHIPL1, NFX1, SNORD83B, HGSNAT, SELENOM, GCHFR, NCMAP, TLR3, TERT, SV2B, MAP4K2, ZNF692, B9D1, FADS2,
BDH2, ARFGAP1, ST3GAL1, RASD1, GRIK4, MED29, DYNC1LI2, COX19, UBXN2A, TMEM41B, ST6GALNAC6, ATP8B3, HLA-DRB5, CEP120, LSM2, PDXDC1, CEP57, SNORD95, RASGRP1, PSMC6, MYOF, WRAP53, RASL11B, PIGK, PFKL,
NDUFB7, TEX56P, DEPDC7, NLRC4, PLXND1, SLC9A8, UBE2I, CAPN2, DGCR6, TAS2R41, DLEC1, RLN3, IFT27, TTC39B, SLC61A1, TMPPE, BPIFA2, CACTIN, H2AX, DRC11, ACRBP, DHX34, VDAC1, TNRC18, PSIP1,
TBC1D2, PENK, RCC1, MPP2, ABTB3, IL11, TANK, MICU2, CDC42SE1, KIDINS220, NUP98, CCNL1, PPM1J, H4C1, CELF1, ANKRD13B, GADD45G, POLA2, SLC25A37, ZNF212, KAT6A, METTL13, USP22, DGKD, PLIN3,
THEM6, SERINC3, ADRM1, COP1, ACER2, EFNA1, ADGRL1, PRMT1, CMSS1, TCAM1P, PIEZO1, ARMC12, TBC1D10C, SH3BP5, WNT8A, MPPE1, FGD6, MIR19A, PHF23, STK25, ATP2C1, AFAP1L2, TNNI3, EFEMP2, NRXN1,
SCARNA13, ZNF729, MTERF2, CHSY1, PCBP2, SLC39A8, THAP7, WAS, TMX2, PKIB, XPO1, HCFC1R1, EEPD1, CARS2, DHRS7B, AMMECR1L, PROS1, FBXO34, MAFB, NANOS1, ZBED3, FAM174C, SLC30A4, SPATA33, AHSA1,
NUS1, GTF2IRD1, SMCR8, RASA3, H4C6, DNMT3L, FOXI2, CHRM1, KCNC3, MED13, GJA1, DNAH1, ZNF746, ALDH4A1, EPC1, PPDPF, CCT5, PPP1R42, PPARGC1B, SKA1, SNORD4A, PPM1H, NRTN, MAPK8IP3, CYB5R3,
ATP5MJ, MEGF11, CERS1, SNN, SMAD4, RPF1, CHPF, LUZP1, HLA-DMB, CYBA, SMNDC1, TRAF6, ZNF443, RSL24D1, RNF14, B3GAT2, SCAF1, CIART, GDF1, GRHL3, CACNA1H, GUCY1B2, PCYOX1L, VPS4A, NCAPG,
UBE2F, DROSHA, SHOX2, MRPS16, PYGL, DHRS4, PROSER1, MCAT, NKD2, FKBP7, ZFC3H1, PRP4K, IPMK, CFAP74, PKN2, PCDHB3, ATF7, FRG1, ANGPTL4, KIAA0040, ZFP28, TP53INP1, SH2D5, PSMC1, ANKS1A,
SH3RF1, ACADVL, PPP1R3G, C1orf159, MED18, SLC39A9, ZNF202, LZTR1, PLEKHM1, C1orf146, OGFOD2, DLL1, MND1, MIPEP, REV1, NIBAN3, CDK7, ARHGEF28, LRRC71, ALOX12B, ZMIZ1, ZNHIT3, ARRDC5, TET3, PHYH,
SLC52A3, GJA4, RTN4RL1, PRMT2IP, RNFT2, MYSM1, PCID2, TFB2M, NAA20, MYO19, MEIS3, NHLRC3, MIR192, CHRNG, RPL36, TOP3B, MAP3K5, UAP1, FADS3, TBC1D25, BEND3, B9D2, MAGT1, ZNF804B, TSC1,
DACT1, MTHFR, MIR615, CXCL2, DMWD, GPR35, CDK2AP1, FXYD7, PCDHA12, RNF185, POLR3A, SSTR2, SNRPA1, CPT2, VTI1A, IFI16, HEATR5A, GSKIP, IL13, RGS19, PMFBP1, TMED8, PARP9, AK4, ADRA2A,
MAGEL2, SIPA1L1, BYSL, NUP205, ZAR1L, CNIH1, ERCC1, KCTD12, GLP2R, FECH, FAM234A, PREX1, GPR160, LIN52, TICAM1, RTBDN, SUDS3, LEO1, CD99L2, EXT2, TK1, PLEC, TMED2, MIR141, DSTYK,
ABCF2, HAPSTR1, PCDHA10, NAA35, MAP3K20, GFRA4, CDK2AP2, MLF2, GRK5, SENP6, MOGS, CNR2, CCDC73, ZNF274, ZBTB7B, SRCIN1, WDR81, POLR2F, FAM199X, ABR, VPS25, TSC22D2, SLC26A2, PNISR, CRIP2,
PFDN1, ZNF250, VARS2, RNF144B, VAV1, CNFN, PTAFR, TPX2, LDLRAD4, MRPL28, ZNF697, ZFPM1, PDZD2, ELAC2, CCNI, NCOA2, GINS4, RAD17, PIGS, FZD7, PDF, MUM1, TMEM63A, FNBP1, MRPS2,
VWC2L, ARHGAP4, TMED7, HAUS8, APOO, KLC2, MIR449C, ANKRD39, RAB39A, LARP7, PRPF38B, DDX18, OSBPL1A, EMP3, HEBP2, ROGDI, DOK7, PTGR2, EXTL3, CACNG5, SCN5A, ANKRD6, DAPP1, ARHGEF39, LIPT2,
EYA2, IRAK2, PLEKHO1, TOGARAM2, CDK20, NUDT19, COQ5, PRAG1, USP15, FRA10AC1, RBKS, KCNG4, BTNL10P, CLPTM1, ABHD13, SLCO2B1, NRG4, PHKA2, CORO2B, UBE3A, C1QL4, MED13L, MCUB, ZBP1, EIF1B,
SWSAP1, IQUB, METAP2, CLDN1, FNIP2, BLTP3B, WEE2, SPATA13, ARRDC3, VPS16, MS4A10, GIMD1, DLGAP5, LACTBL1, NTF3, RHOT1, GART, ADAMTSL5, SDC4, CSK, MAEL, C10orf105, HLCS, OPA3, KNTC1,
FKBP2, LRRC75A, NLE1, HCAR1, ZMYM6, IKZF4, OTOS, NLRC5, DCLRE1A, SNORD110, VPS35, MAP2K2, ITPR3, RGS14, ZNF395, SEC24B, RCC2, CYBRD1, CTBP1, PRKCQ, APMAP, SH3TC1, RBM14, CD1D, HINT2,
CFAP68, E2F5, ETV6, SLC37A1, RNF216, ATG13, GDI1, DENND4B, KMT5B, MBOAT7, SPDYA, ICAM2, ARMC9, HINT3, UROD, METAP1, PLVAP, COL13A1, DCXR, CFAP97D1, PDS5B, USP49, ZSCAN22, FOXD4, CAPN5,
GSG1, TLCD2, AURKB, ZNF761, MOK, PRRC2C, CPLANE2, BBS12, SOAT1, VPS52, ENO1, ZNF560, SEPTIN1, IL4I1, PSMG1, WDR77, P3H1, FBXO41, TESK2, UBIAD1, SRSF3, ERICH6B, CALCOCO2, CCP110, RPL29,
PIP5K1B, GOLGB1, CLBA1, PTGER3, SYT11, UBE2Z, RBM4B, FGFRL1, NAT14, CEP95, LAPTM4B, HMGCS2, RNF166, ROM1, ATG101, GRPR, PTPRT, TGFBR1, TKFC, SCO1, SMAD2, ARL15, ITGAL, NUAK1, DBP,
CCDC91, SERPINB9, SNTB2, OSBPL6, CCDC102A, UTP18, PLD4, ACADS, SMIM15, RPL13A, CEP85, MRPS28, NEMP1, FYB2, NCKIPSD, NEMF, MFAP3L, HAS2, GLYCTK, MIR375, CYSLTR1, EEF1AKMT2, SEC14L1, DDIT4, SLC25A45,
MRPL24, EDN1, CFAP210, SNAPC5, TMEM245, YLPM1, UBAC1, KIAA1191, RAB2A, BPI, PIGW, CYB561, GSK3A, EPHA1, CCDC42, OCRL, PGCKA1, SRSF12, ZRANB2, RPS20, ORMDL2, LRP4, GABBR1, KLHL38, TCERG1,
FHDC1, KDELR1, TET1, NELFE, STIMATE, IGFBP4, NDST1, SLC38A2, TMOD1, TSPAN32, EPB41L4B, PDE4A, PRKAG2, UNC45A, TMEM17, RP9, SLC25A29, NUTF2, TOX, SP9, KLC3, PIGX, PAK1IP1, RPL7L1, SPPL3,
FAM131B, ZC3H3, ATRAID, CD2BP2, STAT6, CABP2, SNRNP200, ITPK1, STEAP1, ALDH18A1, SYNE2, D2HGDH, SCGB3A1, SNRPE, DACT2, SOCS3, BLTP3A, SPSB4, SYBU, ODF2, TAS1R3, RNF145, ODR4, TM4SF5, GLI1,
C2orf68, TMEM161A, MOB3A, DENND1B, ALKBH4, TYK2, MAP3K15, IQCF3, TMEM250, GOLM1, PLAT, RASAL1, RBBP4, PIGY, DNAJC11, TOP2B, RIMBP3, C9orf152, CUL4A, POLR1D, USP9X, MRPL23, RAB1A, DCTN6, MIR345,
AMIGO2, TMOD4, JRK, CHRND, LRP10, LYRM4, OTULINL, TMEM230, GAPVD1, KIF5A, DOK2, SLC12A8, ERC1, AMER3, TMEM11, SFT2D2, EDN3, GFOD1, LRP1, CHMP5, KPNA1, CBLC, PPM1G, RNF207, FRMPD1,
CYFIP2, CKLF, MBOAT2, TBCC, PDGFRA, TRABD2B, ZNF444, B4GALT7, GNAT1, TIMM22, CEP104, ZDHHC1, COQ10B, NRP2, WNT16, DRG1, YARS2, ZNF687, RAPGEF1, JPT2, MIDEAS, FAM76A, RRH, FAAP20, SNAPC3

Set: CTCF_CH12.LX_mm9_4
